ZBTB11 (zinc finger and BTB domain containing 11)
Homo sapiens, ChEA3 tissue library, breast

Content: genes co-expressed with the factor in samples of this tissue

Co-expressed genes (300):
AP4E1, RBAK, ZBTB6, CCNT1, CAND1, MED13, ZNF845, ZNF525, ZNF12, INTS2, HECTD1, STYX, ATR, FANCM, SOCS4, KPNA1, ZNF627, CMTR2, ZDHHC20, OTUD6B, APPBP2, ZNF148, LARP4, ERCC6L2, DPY19L4,
TLK2, RPS6KB1, UBE4A, GAPVD1, USP37, RC3H2, ZNF564, STRN3, ACAP2, SPTY2D1, G2E3, ZFP1, GNA13, ZNF624, LRRC58, ATAD2B, PPP1R15B, KLHL28, POLR2B, SMG8, DDX6, NAA50, ZNF654, GAN, MIER3,
SIX4, ZNF510, PCDHA11, NCOA3, NMD3, SLC25A24, SIKE1, RBM27, PRELID3B, ZNF597, TBK1, ATMIN, C3orf38, USP15, SAMD15, AP1G1, WDR89, KAAG1, CLTC, TRIM37, KDM5B, HIPK1, SPICE1, DMXL2, ALG10,
MYO5C, TRPM7, IREB2, RNF139, BRIP1, RLF, ASB7, MTERF1, ZBED6, WDR5B, IDE, ATG2B, RMP64, ATXN7, UBR3, ZNF761, INPP4B, SP3, SPOPL, LEMD3, RBM12B, DHX40, ARID2, PTBP3, MAPK6,
GSTCD, BAG5, PPM1D, RNGTT, ZNF572, HCFC2, PPP6R3, OSBPL11, TRIQK, NBN, ZBTB1, BRCA2, CSDE1, MSL2, SYTL2, LNX2, DHX9, NRAS, TOP2B, ZFYVE16, RAB22A, AC092718.1, DNAJC13, ATP6V1A, LMBR1,
USP32, PEX13, OXR1, LMBRD2, MATR3, RRN3, CPNE3, FBXO34, SLC38A1, POLQ, RP11-227H15.7, TOGARAM1, LTN1, TMEM184C, DDX3X, ATF1, NCBP1, GTF2E1, NOL11, ARHGAP12, HEATR6, RP3-382I10.3, SNX4, ZNF277, MAP4K3,
NDUFS1, TUBD1, SPPL2A, TMED8, ZNF252P, ZRANB3, RPE, PPP4R2, ZNF217, TOMM70, ZNF14, SACK1B, ZBTB21, PHLPP2, B3GALNT1, ZFP62, SPTSSB, PIK3R4, ANKRD18EP, C2orf69, ZBTB33, TOPBP1, MAP3K2, BAGE2, MBD4,
GSKIP, NRCAM, GSK3B, GNAI3, MPHOSPH9, SLC9A2, DICER1, OSBPL2, CPSF2, DNAAF2, HELZ, FAM106DP, OOEP, PARG, COIL, DNAJB14, MCM9, WAPL, FAM91A1, UGT1A12P, STAG1, ZNF254, DCUN1D1, WASHC4, RALGAPA1,
BRWD1, CCDC47, TMOD3, PRAMEF12, RANBP2, SETX, ARL5B, EIF4B, LYPD6B, TET2, NRIP1, ZBTB26, ZNF286A, MREG, PRKAR1A, SKA2, AKAP11, DTWD2, CICP9, PDS5A, PCDHA13, RP11-505K1.1, PPAT, PSMD6, ZNF398,
SF3B1, DCP2, EEF1GP3, LIN54, APC, DMXL1, GTF3C4, RP11-723O4.6, FHIP2A, SCYL2, MTND3P2, DCTN5, ZNF623, KCNH3, STX17, ADGRG6, SCAF8, USP38, NAA25, MTX3, SCAMP1, GABPB1, DCAF13, XPO4, CCDC117,
FAM166AP6, ARPP19, SPAST, RICTOR, PDIK1L, EPB41L5, USP46, PANK3, BTBD7, HAPSTR1, BIRC6, RP11-222O23.1, CHD6, ASCC3, SRSF1, CSNK1G1, FNIP1, PARD6B, TCFL5, SF3B3, BCLAF1, SBNO1, SELENOI, RP3-344J20.3, MOCS3,
SEPTIN14P19, PMS2, ZNF484, XPO1, LRPPRC, ZNF140, CTDSPL2, CNGA2, CCDC83, NUCKS1, STAM2, B3GALNT1P1, ZNF443, VDAC1P4, PHB1P20, MIB1, COG3, RANBP17, GMCL2, ZNF75D, FAM199X, TRNT1, ADAD1P2, ZHX1, XXBAC-B476C20.11
